RUNX1 (RUNX family transcription factor 1)
Homo sapiens, ChEA3 tissue library, skin

Content: genes co-expressed with the factor in samples of this tissue

Co-expressed genes (300):
KRT18P57, PPP1R26P1, ZBTB12BP, RP11-192H23.4, TBX3, MT-ND5, RASEF, SMAD7, CACNA1C, SAMD11P1, METTL21A, YBX1P4, HNRNPRP1, SLC22A20P, MARCKSL1P1, TYRO3P, AC008522.1, AMDHD1, PEAK1, SAPCD2P3, AMOTL2, RP11-395C17.1, CCN1, SSTR1, RP11-253M7.3,
ZNF746, RP13-672B3.5, C15orf40, RP11-193I22.2, ZHX3, HIC1, BBS5, AC011999.1, CTB-75G16.1, SSH1, CITED2, MTCL2, NAV1, MS4A4E, SLFNL1, MAP3K12, DENND3, SERTAD2, EXT1, FLCN, KLF7, RP11-239C9.1, CDC42EP3P1, SMAD3, RPS20P31,
RP4-756H11.4, RP11-567G24.1, TUBB3P2, GPR17, SRGAP1, MTCYBP18, ARHGAP17, KLF6, ORC6, RP11-974F13.5, DCLK2, TRIM56, LBH, NUTF2P5, MTND4P12, VMP1, FRMD6, GOSR1, CREB3L2, TANC2, TLE4, MYADM, KCTD10, SLC38A9, CDH11,
SAMD4A, ANKLE2, FNDC3B, RP11-136F16.2, CRIPTOP6, BRD7P4, MT-ND4L, BCL9L, CTD-2522E6.4, RP11-451F14.1, MRTFA, NRG1, CSF1, NBPF1, EHD2, PHLDB1, COL12A1, ABT1P1, ADAMTS1, FAM204CP, BRD4, LMO7, HNRNPMP1, CAV3, SGIP1,
ACTG1P3, MAML2, TRIO, RP11-1J11.1, SLC25A2, CYCSP40, ADAMTS2, RP11-397P13.6, ALPK2, PEX26, FMN2, RBMS2, PRMT1P1, SYNJ2, MIDN, ATP8B1, FARP1, MYOF, SRCAP, PATL1, CSNK1D, CRTC3, OSMR, GLIS2, LRCH3,
SOCS3, NCOA6, AFAP1, MAB21L1, TGFB1I1, RGMB, KLF2, CTIF, DENND2B, CYP3A5, U2AF1, CHD2, KIRREL1, RP11-823P9.3, USF1P1, RBPMS, RP1-66H9.1, MICAL2, MXRA5, SLC16A3, EIF4BP5, DAB2, LMCD1, ABHD17AP3, RBPMS2P1,
BICRA, ID1, BMPR1AP1, IRF1, USP53, SPEG, IRS1, RILPL1, MESTP1, RIPOR3, MCCD1, NCOR2, PCDH18, CCDC71L, SLC25A39P1, TNFRSF1A, HIVEP1, RILPL2, PDE1C, AK3P5, STARD13, SEC24D, HIVEP2, ZMIZ1, PACS1,
GCNT7, SIPA1L1, SMG1P7, RP11-188C12.2, PDLIM7, GREM1, TNRC18, SHROOM3, FGF5, CTC-571O20.1, MEAK7, MED15, NFIC, PODN, ZFP36L1, AAK1, CREB3L1, PPP1R18, ABL2, COL1A1, ATXN2, AVL9, PARVA, SOCS5, RUSC2,
NFKBIZ, BGN, C2CD3, JPH2, RIN3, PSMD10P1, JDP2, AC012513.4, CEP95, GJA1P1, DIP2C-AS1, MTCL1, ADGRD1, PDGFRB, ST3GAL2, ALDH3B1, RP11-576N17.3, CNTNAP1, RP11-39E3.4, HNRNPA1P14, AHRR, USP36, RNF115, WNT5A, PROSER3,
SLC27A1, DRAM1, GIT2, CD248, PGS1, TMPPE, MT-ND1, FOXL1, CHCHD3P2, RP11-274J7.3, WTIP, ATXN1, NUMBL, ATP6V0CP1, VASN, FEZ2, IGHEP2, TERT, AC012362.3, MECP2, AC083855.5, AL136097.1, ADAM12, TNS2, PALM2AKAP2,
AP1M1, ASAP1, CDC42EP3, RP11-174O3.3, B4GALT1, FBXL14, ST3GAL1, PTX3, RP11-575G13.2, TIPARP, AC004813.1, ADAM33, TSSC2, PARP15, EPC1, SCN8A, TEAD1, DMWD, TRAM2, TWIST2, BRD2, MEF2D, DPY19L2P2, PLEKHO1, KCNMA1,
BCAR3, PLEKHG2, ITGB1P1, CTD-2228K2.1, ADGRA2, SLC7A5P2, PHF12, NFATC4, HECW2, ALDH1L2, C1R, ASPH, RP11-392O18.2, FOXK1, ZNF264, LRRC37A2, CALD1, GPR75, RP11-356I18.1, PRELID1P3, LMOD1, STING1, MYLK, ORAI2, SVEP1
